GO term: peroxisome membrane biogenesis
Species: Mus musculus
Database: Gene Ontology annotations
Description: The process in which a peroxisome membrane is synthesized, aggregates, and bonds together.
Identifier: GO:0016557
Parent terms: is a membrane biogenesis; part of peroxisome organization
Aspect: biological process
Evidence codes: IEA electronic annotation; ISO sequence orthology

Genes annotated directly (4):
- Pex16 (peroxisomal biogenesis factor 16): involved in, IEA; ISO
- Pex3 (peroxisomal biogenesis factor 3): involved in, ISO
- Pex19 (peroxisomal biogenesis factor 19): involved in, ISO
- Pex11a (peroxisomal biogenesis factor 11 alpha): involved in, ISO; IEA
